GO term: lysophosphatidylethanolamine acyltransferase activity
Species: Rattus norvegicus
Database: Gene Ontology annotations
Description: Catalysis of the transfer of acyl groups from an acyl-CoA to lysophosphatidylethanolamine.
Identifier: GO:0071618
Parent terms: is a lysophospholipid acyltransferase activity
Aspect: molecular function
Evidence codes: ISO sequence orthology

Genes annotated directly (1):
- Lpgat1 (lysophosphatidylglycerol acyltransferase 1): enables, ISO
